Organism: Homo sapiens
Source: DSigDB
Evidence: kinase inhibitor profiling, RBC panel

Targets (15):
- ABL1 (ABL proto-oncogene 1, non-receptor tyrosine kinase): 7.87% of control activity at 0.5uM
- ABL2 (ABL proto-oncogene 2, non-receptor tyrosine kinase): 13.59% of control activity at 0.5uM
- CDK6 (cyclin dependent kinase 6): 14.82% of control activity at 0.5uM
- CLK4 (CDC like kinase 4): 5.73% of control activity at 0.5uM
- FLT3 (fms related receptor tyrosine kinase 3): 0.16% of control activity at 0.5uM
- LYN (LYN proto-oncogene, Src family tyrosine kinase): 12.85% of control activity at 0.5uM
- MAP3K20 (mitogen-activated protein kinase kinase kinase 20): 11.66% of control activity at 0.5uM
- MAP4K2 (mitogen-activated protein kinase kinase kinase kinase 2): 10.79% of control activity at 0.5uM
- MAP4K5 (mitogen-activated protein kinase kinase kinase kinase 5): 7.24% of control activity at 0.5uM
- MELK (maternal embryonic leucine zipper kinase): 6.63% of control activity at 0.5uM
- MYLK2 (myosin light chain kinase 2): 9.29% of control activity at 0.5uM
- NTRK3 (neurotrophic receptor tyrosine kinase 3): 7.7% of control activity at 0.5uM
- PDGFRA (platelet derived growth factor receptor alpha): 3.7% of control activity at 0.5uM
- PHKG1 (phosphorylase kinase catalytic subunit gamma 1): 13.66% of control activity at 0.5uM
- SRC (SRC proto-oncogene, non-receptor tyrosine kinase): 5.82% of control activity at 0.5uM

Compound: AMPK Inhibitor, Compound C
